# TRIM25 (tripartite motif containing 25)

Organism: Homo sapiens
Source: GTRD 20.06
Method: at least one ChIP-seq meta-cluster of the factor in the promoter, -1000 to +100 bp from the transcription start site

Bound genes (2741):
AAR2, AASDH, ABCA13, ABCC1, ABCD1P2, ABHD17A, ABHD5, AC002456.1, AC004528.1, AC004528.2, AC004637.1, AC004839.2, AC005225.3, AC005324.5, AC005379.1, AC005609.2, AC006115.1, AC007283.1, AC008060.2, AC008543.5, AC008572.1, AC008764.6, AC009487.1, AC009487.3, AC009522.1,
AC010271.2, AC010997.3, AC011445.1, AC011466.1, AC011603.3, AC012322.1, AC012485.1, AC015726.2, AC016396.2, AC018521.4, AC018558.2, AC018638.6, AC018926.2, AC021087.4, AC021134.1, AC021188.1, AC022182.1, AC022188.1, AC022509.3, AC022915.3, AC024651.2, AC025752.1, AC026458.2, AC026691.1, AC027243.1,
AC027243.2, AC040174.1, AC064834.1, AC068189.1, AC068987.2, AC069285.2, AC074183.1, AC074257.1, AC090358.1, AC091729.2, AC091951.2, AC091965.1, AC092667.1, AC092674.1, AC093459.1, AC093817.1, AC095057.2, AC099753.1, AC104123.1, AC104129.1, AC104758.2, AC105393.2, AC106744.1, AC106795.3, AC109462.3,
AC112219.2, AC113398.2, AC116021.1, AC121761.2, AC122710.1, AC126177.3, AC126763.1, AC127002.2, AC131235.3, AC134682.1, AC137590.2, AC138207.4, AC138230.1, AC139493.2, AC233280.1, AC233992.3, AC243773.1, AC243829.1, AC244453.2, AC244517.11, AC244517.4, AC244517.7, ACAA1, ACAT1, ACIN1,
ACKR3, ACOXL, ACP1, ACP7, ACSBG2, ACSF3, ACSL6, ACTG1, ACTN2, ACTR3C, ACVR1C, ADAD1, ADAM18, ADAM19, ADAM23, ADAM32, ADAMTS10, ADAMTS14, ADAMTS18, ADAMTS19, ADAMTS9, ADAP1, ADCY1, ADCY10P1, ADCY2,
ADD2, ADGRG4, ADGRL3, ADGRL4, ADPRH, AF067845.5, AFAP1L1, AFDN, AFF3, AFF4, AFF4-DT, AFG3L1P, AGAP4, AGMO, AGRN, AHCY, AHDC1, AHI1, AHI1-DT, AHNAK, AIF1L, AIMP1, AK3P4, AK4, AK5,
AKAP17A, AKAP8, AKNAD1, AKR7L, AKT3, AL022313.2, AL031710.2, AL049870.3, AL050404.1, AL109945.1, AL133255.1, AL136301.1, AL139130.1, AL139246.5, AL161669.3, AL356310.1, AL356740.3, AL358115.1, AL358937.1, AL359764.1, AL390961.1, AL450990.1, AL450992.1, AL500522.1, AL512274.1,
ALDH1A1, ALDH1A3-AS1, ALDH2, ALG14, ALG9, ALKBH8, ALOX5, AMOTL1, AMPD3, ANGPTL2, ANGPTL6, ANK2, ANKK1, ANKMY1, ANKRD20A18P, ANKRD20A3P, ANKRD20A5P, ANKRD30A, ANKRD36B, ANKRD36C, ANKRD40CL, ANKRD52, ANKRD62, ANO1, ANO10,
ANO7, ANPEP, ANTXR2, AOPEP, AP000547.3, AP000842.1, AP001062.2, AP001107.5, AP001432.1, AP001469.2, AP001505.1, AP002433.1, AP002478.2, AP003555.1, AP004609.1, AP1S2, AP3B2, APP, APP-DT, APTX, ARAP1, ARAP2, AREG, ARFGAP1, ARFGEF2,
ARFGEF3, ARHGAP10, ARHGAP33, ARHGAP45, ARHGAP6, ARHGAP8, ARHGEF25, ARHGEF28, ARID1B, ARID4B, ARL4A, ARL8B, ARMC5, ARMC6, ARPC5L, ARPP19, ARPP21, ARSG, ASB13, ASIC1, ASIC2, ASIC3, ASPDH, ASPN, ASRGL1,
ASXL1, ASZ1, ATE1, ATF6B, ATF7IP2, ATG9B, ATL2, ATN1, ATOH8, ATP10A, ATP11B, ATP13A1, ATP1A2, ATP2B2-IT1, ATP5MJ, ATP6V1H, ATP8A1, ATP9B, ATXN10, AUH, AVEN, B3GALT5, B3GALT5-AS1, B3GALT6, B3GAT2,
B3GNT5, B4GALT1, BAHCC1, BAIAP3, BANK1, BASP1-AS1, BATF2, BBS5, BBX, BCAN, BCAP29, BCAS3, BCL3, BCRP2, BDNF, BEX3, BHLHA15, BHLHE41, BHMT, BHMT2, BICRAL, BIK, BIN2, BMI1, BNIP2,
BOD1, BPHL, BPIFB4, BPTF, BRAF, BRAFP1, BRD7P5, BRI3P2, BRINP3, BRWD1, BTBD19, BTBD3, BTG4, BTN2A2, BTN2A3P, BTN3A3, BX072579.2, C12orf75, C17orf114, C1orf94, C1QBP, C1QTNF6, C1QTNF9, C1RL, C2CD2,
C2CD3, C3orf70, C3orf85, C5orf24, C5orf52, C8orf58, CA10, CA13, CA8, CACNA1A, CACNA1B, CACNA1D, CACNA2D1, CACNA2D4, CACYBP, CACYBPP3, CADPS2, CALCOCO1, CAMSAP3, CANX, CAPN12, CAPN15, CAPZA2, CARD11, CARD8,
CARMIL2, CARNS1, CASP3, CASP4, CAST, CASTOR2, CASZ1, CATSPER2, CATSPER2P2, CATSPERD, CATSPERZ, CBLN2, CBR3-AS1, CBX5, CCDC106, CCDC137P1, CCDC144NL, CCDC149, CCDC154, CCDC170, CCDC178, CCDC181, CCDC32, CCDC34, CCDC68,
CCDC88B, CCER2, CCN1, CCNB1IP1, CCNI, CCNJL, CCR6, CCSER1, CCSER2, CCT7, CD160, CD302, CD33, CD3G, CD82, CD8A, CD8B, CD9, CDC42BPG, CDC42EP1, CDC42EP4, CDC42SE2, CDCA4, CDH2, CDH20,
CDH7, CDIPT, CDIPTOSP, CDK14, CDK8, CDKN1B, CDKN2A, CDO1, CDON, CDONP1, CDR2, CEACAM16-AS1, CEBPG, CELF1, CELF2, CELF6, CELSR2, CENPBD1P, CENPK, CENPL, CENPT, CEP170, CEP250, CEP72, CETN3,
CETN3-AS1, CFAP100, CFAP100-DT, CFAP263, CFAP410, CFAP44, CFAP46, CFAP65-AS1, CFAP77, CFL1, CFL2, CFLAR, CGGBP1, CHAF1B, CHCHD5, CHD4, CHERP, CHFR, CHKA, CHPF2, CHRAC1, CHRNA4, CHRNA7, CHST5, CHST9,
CIBAR2, CIDEA, CKAP5, CLASP2, CLASRP, CLDN11, CLEC4C, CLN6, CLPS, CLPTM1L, CLSTN2, CMTM3, CNEP1R1, CNTNAP2, CNTNAP3B, CNTNAP3C, COBLL1, COL18A1, COL19A1, COL1A1, COL24A1, COL4A2, COL5A3, COLEC11, COMT,
COPS7B, COPZ1, COTL1, COX8CP1, CPD, CPED1, CPLX1, CPN1, CPSF1, CPSF3, CRLS1, CRYBG3, CRYGEP, CRYZL1, CSGALNACT1, CSNK1A1P1, CSNK2A2, CSRP1, CSTPP1, CTAGE11P, CTAGE12P, CTAGE14P, CTCFL, CTDSP1, CTDSPL2,
CTNNB1, CTNND1, CTNND2, CTPS2, CTSF, CTTNBP2, CTU2, CUL9, CWC22, CWC27, CXADRP3, CYB5R3, CYP27A1, CYP51A1, CYRIA, CYYR1, DAB2IP, DACT2, DAG1, DAGLA, DAPL1, DARS2, DBT, DBX2, DCDC1,
DCLK2, DDHD1, DDHD2, DDI2, DDX11L17, DDX11L2, DDX25, DDX51, DDX59, DDX60L, DECR1, DENND11, DENND1A, DENND1B, DENND2B, DENND3, DENND3-AS1, DESI2, DEXI, DGKZ, DHFR2, DHRS11, DHRS4L2, DHX16, DHX30,
DHX9, DIRAS1, DLG2, DLG5, DMGDH, DMRTB1, DMXL2, DNAAF6, DNAH10, DNAH11, DNAJA2, DNAJA2-DT, DNAJB3, DNAJC10, DNAJC24, DNM1L, DNMT1, DNMT3A, DOCK2, DOCK6, DOHH, DOK1, DONSON, DOT1L, DPCD,
DPEP1, DPEP3, DPP4, DRC11, DRC5, DSCAM, DTNB, DTWD2, DUSP15, DUSP2, DUSP6, DUT, DUT-AS1, DUX4L8, DYNC1LI1, DYNLT3, E2F3, ECHDC2, ECHS1, ECT2L, EDA, EDC4, EDIL3, EDIL3-DT, EEF1A1,
EEF2KMT, EEPD1, EFR3A, EGFL6, EHBP1-AS1, EHBP1L1, EI24, EIF2B5, EIF2D, EIF3FP3, EIF4G1, EIF4G2, ELAVL1, ELK1P1, ELOA, ELOVL2, ELOVL2-AS1, ELOVL7, EML3, ENDOD1, ENOSF1, ENSG00000106540, ENSG00000118976, ENSG00000124224, ENSG00000128692,
ENSG00000144455, ENSG00000145979, ENSG00000159247, ENSG00000163602, ENSG00000172014, ENSG00000172186, ENSG00000172974, ENSG00000174028, ENSG00000174678, ENSG00000174977, ENSG00000175741, ENSG00000176007, ENSG00000176243, ENSG00000176659, ENSG00000177173, ENSG00000177447, ENSG00000177855, ENSG00000178082, ENSG00000178660, ENSG00000179101, ENSG00000179277, ENSG00000180015, ENSG00000180105, ENSG00000180221, ENSG00000180867,
ENSG00000181101, ENSG00000181741, ENSG00000182230, ENSG00000182347, ENSG00000183239, ENSG00000184414, ENSG00000185221, ENSG00000185960, ENSG00000186184, ENSG00000186940, ENSG00000187952, ENSG00000188646, ENSG00000197582, ENSG00000198526, ENSG00000198658, ENSG00000200084, ENSG00000203414, ENSG00000203616, ENSG00000204071, ENSG00000204894, ENSG00000205716, ENSG00000206120, ENSG00000206828, ENSG00000213120, ENSG00000213232,
ENSG00000213300, ENSG00000213409, ENSG00000213569, ENSG00000213612, ENSG00000213770, ENSG00000213783, ENSG00000213790, ENSG00000213866, ENSG00000214045, ENSG00000214077, ENSG00000214190, ENSG00000214200, ENSG00000214273, ENSG00000214330, ENSG00000214743, ENSG00000214832, ENSG00000215311, ENSG00000215326, ENSG00000215353, ENSG00000215464, ENSG00000215477, ENSG00000215493, ENSG00000215571, ENSG00000215734, ENSG00000215802,
ENSG00000215878, ENSG00000216285, ENSG00000216676, ENSG00000216723, ENSG00000217178, ENSG00000217314, ENSG00000217416, ENSG00000217624, ENSG00000217643, ENSG00000217801, ENSG00000217825, ENSG00000218350, ENSG00000218363, ENSG00000218418, ENSG00000218676, ENSG00000218749, ENSG00000218890, ENSG00000218980, ENSG00000219095, ENSG00000219186, ENSG00000219391, ENSG00000219507, ENSG00000219891, ENSG00000220666, ENSG00000220734,
ENSG00000220884, ENSG00000223349, ENSG00000223612, ENSG00000223749, ENSG00000223897, ENSG00000223920, ENSG00000224040, ENSG00000224063, ENSG00000224277, ENSG00000224334, ENSG00000224358, ENSG00000224430, ENSG00000224555, ENSG00000224604, ENSG00000224669, ENSG00000224713, ENSG00000224806, ENSG00000224861, ENSG00000224897, ENSG00000224943, ENSG00000225008, ENSG00000225122, ENSG00000225169, ENSG00000225386, ENSG00000225407,
ENSG00000225530, ENSG00000225585, ENSG00000225871, ENSG00000226045, ENSG00000226054, ENSG00000226085, ENSG00000226200, ENSG00000226478, ENSG00000226507, ENSG00000226553, ENSG00000226557, ENSG00000226564, ENSG00000226666, ENSG00000226747, ENSG00000226767, ENSG00000226781, ENSG00000226864, ENSG00000226933, ENSG00000226964, ENSG00000226986, ENSG00000227001, ENSG00000227018, ENSG00000227036, ENSG00000227205, ENSG00000227313,
ENSG00000227398, ENSG00000227491, ENSG00000227725, ENSG00000227817, ENSG00000227953, ENSG00000228158, ENSG00000228283, ENSG00000228305, ENSG00000228430, ENSG00000228519, ENSG00000228624, ENSG00000228986, ENSG00000228998, ENSG00000229237, ENSG00000229703, ENSG00000229947, ENSG00000230022, ENSG00000230039, ENSG00000230079, ENSG00000230097, ENSG00000230098, ENSG00000230104, ENSG00000230185, ENSG00000230204, ENSG00000230409,
ENSG00000230641, ENSG00000230665, ENSG00000230929, ENSG00000230997, ENSG00000231069, ENSG00000231147, ENSG00000231184, ENSG00000231536, ENSG00000231584, ENSG00000231643, ENSG00000231655, ENSG00000231808, ENSG00000231909, ENSG00000231916, ENSG00000232063, ENSG00000232185, ENSG00000232187, ENSG00000232203, ENSG00000232230, ENSG00000232265, ENSG00000232332, ENSG00000232389, ENSG00000232460, ENSG00000232605, ENSG00000232654,
ENSG00000232702, ENSG00000232736, ENSG00000232799, ENSG00000232882, ENSG00000233247, ENSG00000233352, ENSG00000233673, ENSG00000233905, ENSG00000233915, ENSG00000233966, ENSG00000234232, ENSG00000234323, ENSG00000234355, ENSG00000234402, ENSG00000234509, ENSG00000234515, ENSG00000234534, ENSG00000234571, ENSG00000234709, ENSG00000234928, ENSG00000235095, ENSG00000235105, ENSG00000235108, ENSG00000235151, ENSG00000235316,
ENSG00000235546, ENSG00000235636, ENSG00000235655, ENSG00000235720, ENSG00000235733, ENSG00000235734, ENSG00000235876, ENSG00000236107, ENSG00000236437, ENSG00000236583, ENSG00000236713, ENSG00000237008, ENSG00000237206, ENSG00000237264, ENSG00000237451, ENSG00000237584, ENSG00000237682, ENSG00000237782, ENSG00000237931, ENSG00000238041, ENSG00000238137, ENSG00000238188, ENSG00000238225, ENSG00000238275, ENSG00000239392,
ENSG00000239432, ENSG00000239445, ENSG00000240063, ENSG00000240477, ENSG00000240761, ENSG00000241095, ENSG00000241318, ENSG00000241353, ENSG00000241411, ENSG00000241661, ENSG00000242352, ENSG00000242411, ENSG00000242440, ENSG00000242737, ENSG00000242908, ENSG00000242960, ENSG00000242992, ENSG00000243085, ENSG00000243289, ENSG00000243347, ENSG00000243915, ENSG00000243995, ENSG00000244036, ENSG00000244153, ENSG00000245526,
ENSG00000245662, ENSG00000246596, ENSG00000247699, ENSG00000248336, ENSG00000248337, ENSG00000248340, ENSG00000248394, ENSG00000248861, ENSG00000248925, ENSG00000248955, ENSG00000249013, ENSG00000249014, ENSG00000249085, ENSG00000249129, ENSG00000249359, ENSG00000249421, ENSG00000249572, ENSG00000249599, ENSG00000249650, ENSG00000249738, ENSG00000249741, ENSG00000250030, ENSG00000250202, ENSG00000250238, ENSG00000250316,
ENSG00000250654, ENSG00000250692, ENSG00000250853, ENSG00000250939, ENSG00000251112, ENSG00000251204, ENSG00000251273, ENSG00000251435, ENSG00000251583, ENSG00000251593, ENSG00000251604, ENSG00000251668, ENSG00000251670, ENSG00000253213, ENSG00000253320, ENSG00000253541, ENSG00000253606, ENSG00000253697, ENSG00000253884, ENSG00000253917, ENSG00000254013, ENSG00000254064, ENSG00000254114, ENSG00000254124, ENSG00000254223,
ENSG00000254244, ENSG00000254367, ENSG00000254454, ENSG00000254481, ENSG00000254502, ENSG00000254547, ENSG00000254590, ENSG00000254780, ENSG00000254893, ENSG00000255111, ENSG00000255138, ENSG00000255330, ENSG00000255539, ENSG00000255551, ENSG00000255568, ENSG00000255838, ENSG00000255864, ENSG00000255872, ENSG00000255909, ENSG00000256632, ENSG00000256704, ENSG00000256951, ENSG00000257252, ENSG00000257319, ENSG00000257327,
ENSG00000257564, ENSG00000257599, ENSG00000258072, ENSG00000258128, ENSG00000258273, ENSG00000258290, ENSG00000258411, ENSG00000258465, ENSG00000258469, ENSG00000258656, ENSG00000258675, ENSG00000258948, ENSG00000259066, ENSG00000259144, ENSG00000259157, ENSG00000259205, ENSG00000259338, ENSG00000259346, ENSG00000259461, ENSG00000259493, ENSG00000259531, ENSG00000259557, ENSG00000259585, ENSG00000259592, ENSG00000259595,
ENSG00000259603, ENSG00000259707, ENSG00000259917, ENSG00000260036, ENSG00000260174, ENSG00000260382, ENSG00000260475, ENSG00000260519, ENSG00000260521, ENSG00000260668, ENSG00000260944, ENSG00000261080, ENSG00000261130, ENSG00000261197, ENSG00000261202, ENSG00000261233, ENSG00000261242, ENSG00000261259, ENSG00000261299, ENSG00000261420, ENSG00000261608, ENSG00000261614, ENSG00000261645, ENSG00000262583, ENSG00000262670,
ENSG00000262879, ENSG00000263125, ENSG00000263551, ENSG00000263620, ENSG00000263729, ENSG00000264145, ENSG00000264148, ENSG00000264300, ENSG00000264714, ENSG00000265031, ENSG00000265888, ENSG00000265897, ENSG00000266149, ENSG00000266648, ENSG00000266718, ENSG00000266865, ENSG00000267046, ENSG00000267157, ENSG00000267282, ENSG00000267352, ENSG00000267383, ENSG00000267533, ENSG00000267559, ENSG00000267905, ENSG00000268140,
ENSG00000268149, ENSG00000268723, ENSG00000268879, ENSG00000268889, ENSG00000268942, ENSG00000269253, ENSG00000269303, ENSG00000269800, ENSG00000269921, ENSG00000270257, ENSG00000270299, ENSG00000270405, ENSG00000270533, ENSG00000270570, ENSG00000270591, ENSG00000270705, ENSG00000270745, ENSG00000270993, ENSG00000271173, ENSG00000271309, ENSG00000271365, ENSG00000271370, ENSG00000271600, ENSG00000271707, ENSG00000271711,
ENSG00000271727, ENSG00000271784, ENSG00000271949, ENSG00000272135, ENSG00000272154, ENSG00000272172, ENSG00000272297, ENSG00000272438, ENSG00000272459, ENSG00000272502, ENSG00000272801, ENSG00000272896, ENSG00000272967, ENSG00000273025, ENSG00000273249, ENSG00000273433, ENSG00000273612, ENSG00000273908, ENSG00000274245, ENSG00000275833, ENSG00000276087, ENSG00000276141, ENSG00000276210, ENSG00000276386, ENSG00000276530,
ENSG00000276963, ENSG00000277112, ENSG00000277119, ENSG00000277598, ENSG00000277602, ENSG00000278020, ENSG00000278102, ENSG00000278678, ENSG00000278773, ENSG00000278934, ENSG00000278957, ENSG00000279014, ENSG00000279075, ENSG00000279212, ENSG00000279306, ENSG00000279430, ENSG00000279510, ENSG00000279539, ENSG00000279611, ENSG00000279809, ENSG00000280062, ENSG00000280143, ENSG00000280186, ENSG00000280242, ENSG00000280325,
ENSG00000280367, ENSG00000280852, ENSG00000281548, ENSG00000282527, ENSG00000283023, ENSG00000283064, ENSG00000283117, ENSG00000283151, ENSG00000283196, ENSG00000283577, ENSG00000283635, EP400, EP400P1, EPB41L1, EPB41L3, EPB41L4A, EPCIP-AS1, EPHA1, EPHA10, EPHB4, EPHB6, EPM2AIP1, EPN2, ERAL1, ERCC2,
ERN2, ERO1A, ESAM, ESAM-AS1, ESPN, ESR1, ESR2, EVC2, EXD3, EXOC3L4, EXOC5P1, EXOC7, EXOSC2, EXOSC3, EXT2, EYA2, F2R, FAAP20, FABP5P3, FADS1, FAIM, FAM114A1, FAM120C, FAM135B, FAM13A,
FAM153CP, FAM167A, FAM171A1, FAM171A2, FAM174B, FAM193B, FAM222B, FAM228B, FAM237B, FAM240C, FAM3B, FAM53B, FAM86DP, FAM86EP, FAM86FP, FAM86KP, FAM89A, FAM89B, FAR2P3, FARP2, FARS2-AS1, FASTKD3, FAUP3, FBH1, FBLN7,
FBP1, FBXL2, FBXO48, FBXW10B, FCN2, FEM1AP2, FGD2, FGD5P1, FGF13, FGF22, FGFR4, FGFRL1, FGR, FH, FIRRM, FKBP1B, FKBP1C, FKBPL, FLJ13224, FLYWCH1-AS1, FMNL3, FNBP1L, FOLH1, FOLR1, FOXA3,
FOXC1, FOXF2-DT, FOXN3, FOXN3P1, FOXO1B, FOXO3B, FOXR1, FRG1-DT, FRMD3, FRMD4A, FRMD4B, FSCN1, FSIP2, FST, FTHL18P, FURIN, FXN, FZD4-DT, FZR1, GAB4, GABRB3, GAD2, GADD45GIP1, GAL3ST1, GALNS,
GALNT14, GALNTL5, GALNTL6, GALR1, GAS2, GATA3, GATA3-AS1, GATA4, GATAD2A, GATB, GBX1, GCATP1, GCLC, GCNT2, GCSAML, GCSHP5, GDF10, GDI1, GEMIN8, GET4, GFPT1, GFUS, GGA2, GGPS1, GGT7,
GGTA1, GHR, GJB3, GJB6, GLB1L3, GLI2, GLIPR1L1, GLMP, GLT1D1, GLT8D2, GMCL2, GMDS, GMIP, GMNC, GNA11, GNAS, GNG2, GNG4, GOLGA7B, GORASP1, GPD2, GPR108, GPR137, GPR50-AS1, GPR83,
GPR89P, GPX7, GRAMD1A, GRAMD2A, GRB10, GRB2, GREM2, GRIFIN, GRIN2C, GRIN3B, GRK3, GRK3-AS1, GRK6, GRM5P1, GSE1, GSEC, GSK3A, GSKIP, GTF2A1-AS1, GTF2E2, GUCY1B1, GUSBP1, GUSBP5, GXYLT1P5, GXYLT1P6,
GXYLT1P7, H3P1, H3P17, H4C1, HAND2, HAND2-AS1, HAPLN4, HAUS1, HCFC2, HCG22, HDAC2, HDAC4, HDAC5, HDLBP, HEBP2, HECTD1, HELZ2, HEMK2, HES2, HEXB, HGSNAT, HHIP, HHIP-AS1, HIF1A-AS3, HIF3A,
HIST2H2AA4, HMCN2, HMG20A, HMGB1, HMGB2, HMGCLL1, HNRNPA1, HNRNPUL1, HORMAD2, HORMAD2-AS1, HOXA3, HOXB7, HOXD10, HOXD11, HOXD8, HS3ST2, HS3ST3A1, HS6ST1, HSPA4L, HTR5BP, HTR7, IARS2, IBA57, IBA57-DT, ICE1,
IDI1, IDI2, IFFO2, IFT140, IFT172, IFT56, IFT80, IFTAP, IGF2BP2, IGFBPL1, IGSF11, IGSF3, IKZF1, IKZF3, IL12RB2, IL13RA1, IL17D, IL23A, ILDR1, ILDR2, ILKAP, IMMP1L, IMPACT, IMPDH1P10, INPP4A,
INPP5D, INPP5F, INPPL1, INSL3, INTS12, INTS15, INTS6P1, IQANK1, IQSEC3, IQSEC3-AS3, IRAK3, IRGM, IRX6, ISCA1, ISOC1, ITGA7, ITGB1BP1, ITGB2, ITGB8, ITIH5, ITM2B, ITPRIP, JAK1, JAZF1, JMJD4,
JSRP1, KALRN, KANSL1, KANSL3, KCNA4, KCNB2, KCNC2, KCNG1, KCNJ8, KCNK12, KCNK4-CATSPERZ, KCNK6, KCNN1, KCNT1, KCP, KCTD15, KDF1, KDM2A, KF456478.1, KHSRP, KIAA1755, KIAA1958, KIF19, KIF4B, KIF5A,
KIF5C, KIF6, KIF7, KLF10, KLF2P4, KLHDC2, KLHDC4, KLHL3, KLHL35, KLHL42, KLK3, KMT2C, KMT5A, KMT5AP2, KMT5AP3, KRT17, KRT18P21, KRT18P38, KRT18P43, KRT18P56, KRT18P57, KRT7, KRTAP10-12, KRTAP12-1, L1CAM,
L3MBTL4, LAMA3, LANCL2, LARP1, LARP1BP1, LAYN, LCDR, LDB1, LETR1, LFNG, LGI3, LGR4, LGR5, LGR6, LHCGR, LHFPL3, LHX2, LHX6, LIG4, LIMK2, LINC00237, LINC00301, LINC00303, LINC00339, LINC00351,
LINC00454, LINC00652, LINC00667, LINC00869, LINC01093, LINC01104, LINC01116, LINC01126, LINC01145, LINC01148, LINC01227, LINC01381, LINC01484, LINC01635, LINC01647, LINC01692, LINC01694, LINC01818, LINC02018, LINC02028, LINC02074, LINC02125, LINC02204, LINC02210, LINC02226,
LINC02323, LINC02377, LINC02432, LINC02504, LINC02506, LINC02609, LINC02610, LINC02818, LINC03008, LINC03053, LINC03126, LINS1, LITAF, LITATS1, LMO2, LMX1A, LNC-LBCS, LNCOC1, LNX2, LOC100128906, LOC100129422, LOC100288073, LOC100421658, LOC100533852, LOC101927727,
LOC101928053, LOC101928782, LOC101930276, LOC102724159, LOC105370941, LOC105374989, LOC105379699, LOC107984851, LOC107987282, LOC115308161, LOC124900370, LOC124900457, LOC124902453, LOC124903031, LOC124903574, LOC124903670, LOC124904411, LOC124904802, LOC124906712, LOC283683, LOC284798, LOC388248, LOC400026, LOC647132, LONP1,
LONRF2P1, LOX, LPIN1, LPIN2, LPP, LRAT, LRATD1, LRFN4, LRP5, LRRC14, LRRC24, LRRC37A16P, LRRC37B, LRRC3B, LRRC4B, LRRC61, LRRC75A, LRRC75B, LRRC8C, LRRC8C-DT, LRRN1, LSM14A, LSM5, LSP1, LST1,
LTBP3, LTBP4, LUZP1, LY6K, LYNX1, LYSET, LZTS2, MACF1, MAD2L1BP, MAEL, MAF1, MAG, MAGOHB, MANEAL, MANEALP1, MANF, MAP2, MAP2K4P1, MAP3K20, MAP3K20-AS1, MAP3K7CL, MAP3K8, MAP7D1, MAP7D2, MAP7D3,
MAPK1, MAPK11, MAPK8, MAPKAP1, MARCHF10, MARCHF2, MARCHF4, MARK2, MARK4, MARVELD2, MAST1, MAST3, MAST4, MATCAP1, MATK, MATN2, MATN3, MBOAT7, MCAT, MCC, MCF2, MCF2L, MCHR2-AS1, MCM8-AS1, MCOLN2,
MCOLN3, MCTP2, MDGA1, MED13, MED15, MED16, MED28, MED28-DT, MEIS3, MEIS3P2, MEST, MESTIT1, METAP1D, METTL17, METTL18, METTL21A, METTL9, MEX3B, MFSD2B, MGAT4B, MGLL, MICAL2, MIDEAS-AS1, MIMT1, MIR1237,
MIR130AHG, MIR196A1, MIR26A1, MIR3121, MIR3158-1, MIR3187, MIR34B, MIR34C, MIR3613, MIR365BHG, MIR3665, MIR3678, MIR375, MIR4444-2, MIR4492, MIR4508, MIR4634, MIR4655, MIR4664, MIR4755, MIR5087, MIR548AA2, MIR572, MIR574, MIR615,
MIR6754, MIR6815, MIR6893, MIR7155, MIR8059, MLH1, MLXIPL, MLYCD, MMADHC, MOAP1, MORC1, MORF4L1, MPRIP, MPV17L, MRC2, MRFAP1L2, MRGBP, MRLN, MRPL18, MRPL22, MRPL24, MRPL50, MRPS10, MRPS18B, MRPS22,
MSANTD2, MSANTD2P1, MSANTD3, MSI1, MSL1, MSL3P1, MST1L, MT1JP, MTA3, MTARC1, MTFMT, MTG1, MTLN, MTMR4, MTO1, MTRR, MTTP, MTUS2, MUC20, MVB12B, MXRA7, MYCBP2-AS1, MYEF2, MYO15B, MYO1D,
MYO3A, MYOD1, MZT2B, NAA20, NAB1P1, NAB2, NADSYN1, NAMPTP1, NAP1L4, NAPG, NAV2, NBPF19, NCAM1, NCAPD3, NDRG4, NDUFA5, NDUFAB1, NECTIN2, NEDD9, NEK7, NELL1, NEMP1, NEMP2, NEMP2-DT, NENF,
NEO1, NFATC2, NFATC3, NFIC, NFIL3, NFRKB, NGDN, NHERF2, NIPA1, NISCH, NKAPP1, NKX1-2, NKX6-1, NME4, NMRK2, NMU, NMUR1, NOC4L, NOCT, NOLC1, NOP35P1, NOP53, NOP56, NOTCH4, NOX4,
NOXA1, NPC1, NPEPPSP1, NPFFR2, NPW, NPY1R, NPY5R, NRDE2, NRG1, NRSN1, NRXN1, NRXN2, NSMAF, NSUN3, NT5C3AP1, NT5DC3, NTM, NTN4, NUCB2, NUDT19P6, NUDT4, NUMA1, NUP210L, NUTM2A-AS1, NXN,
NYAP1, OAF, OAS3, OAT, OAZ1, OCSTAMP, OGA, OLA1, OLA1P2, OLFM1, OLFML2B, OLFML3, OOEP, OPA3, OPRK1, OR8K4P, ORC6, ORMDL2, OSBP2, OSBPL10, OSBPL5, OST4, OTOP1, OTOP1P1, OTOP3,
OTUD3, OTULIN, OTULIN-DT, P3H2-AS1, PAH, PALM, PALM3, PAM, PAN2, PANK3P1, PAOX, PAQR4, PARLP1, PARLP2, PARP16, PARP8, PASK, PAXIP1, PCGF3, PCGF5, PCNA, PCSK7, PDCD2P1, PDCD6, PDCD6IPP2,
PDE11A, PDE4D, PDE4DIPP6, PDE9A, PDGFRA, PDLIM1, PDLIM7, PDS5B, PDSS1, PENK, PENK-AS1, PEPD, PER2, PES1, PEX19, PEX5L, PFKL, PFN2, PFN4, PGAM4, PGAM5, PGAP4, PGD, PGK1, PGM5P3-AS1,
PGPEP1L, PHACTR3, PHC1, PHF19, PHF2, PHF20, PHLDB1, PHOX2A, PHRF1, PIAS4, PIGB, PIGBOS1, PIGH, PIGK, PIGL, PIGQ, PIGZ, PIK3R5, PIK3R5-DT, PIP4K2A, PIP5KL1, PIPSL, PITPNC1, PIWIL1, PIWIL2,
PIWIL4-AS1, PJVK, PKD1P6, PKDCC, PKIA, PKM, PKMYT1, PKP3, PLAAT1, PLAAT5, PLAC8, PLBD2, PLCH2, PLD2, PLEKHA7, PLEKHA8P1, PLEKHD1, PLEKHF2, PLEKHH1, PLK5, PLPP2, PLPP4, PLPPR5, PLXNA4-AS2, PLXNB1,
PLXND1, PNLDC1, PNMA3, PNPLA2, PNPLA3, PNPLA7, PNRC1, PNRC1-DT, PODNL1, PODXL, POFUT1, POFUT4, POLE, POLR1A, POLR1H, POLR2B, POLR2D, POLR3K, POM121C, POMZP3, POPDC3, POR, POT1, POTEE, POTEH,
POU2AF1, POU2F2, POU2F3, POU3F3, POU6F1, PPATP1, PPFIA1, PPFIA4, PPFIBP1, PPIL6, PPL, PPM1H, PPM1K, PPM1K-DT, PPME1, PPP1CA, PPP1R10, PPP1R11, PPP1R36, PPP1R37, PPP1R3E, PPP1R7, PPP1R9A, PPP2R5CP, PPP4R3A,
PPP6R2, PPWD1, PRADC1, PRAG1, PRDM1, PRDM10-DT, PRDM12, PRDM15, PRDM8, PRDX4, PREP, PRICKLE1, PRIM2, PRIMA1, PRIMPOL, PRKAB1-AS1, PRKAR1B-AS1, PRKCH, PRKCI, PRKG1, PRKG2, PRKRA, PRMT8, PROK2, PROX1,
PROX1-AS1, PRR14, PRR16, PRR22, PRR23A, PRR29-AS1, PRR36, PRRG3, PRRG4, PRRT1B, PSD, PSKH1, PSKH2, PSMA6, PSMD13, PSMD3, PTAR1, PTCD3, PTCH2, PTCHD1, PTDSS2, PTH1R, PTK7, PTMAP5, PTOV1P1,
PTPDC1, PTPN11, PTPN18, PTPN20, PTPRA, PTPRN, PTPRS, PTRH2, PUM2, PURG, PVT1, PWWP2A, PWWP3A, PXMP2, PYCR1, PYGO1, QSOX2, QTGAL, R3HCC1, R3HDM2, R3HDM2-DT, RAB22A, RAB23, RAB27A, RAB30,
RAB30-DT, RAB35, RAB35-AS1, RAB40AL, RAB40B, RAB6D, RAB9A, RAC1, RAD51B, RAG2, RALGAPA1P1, RAMP2, RAMP2-AS1, RAN, RARA, RASAL3, RASD1, RASGEF1B, RASGEF1C, RASSF6, RAVER2, RBBP7, RBIS, RBM17, RBM20,
RBMS1, RBMS3-AS2, RBMXL2, RBP4, RBPJ, RCAN1, RCAN2, RCBTB1, RCN1, RCSD1, RDX, RDXP1, RECQL5, REEP1, RELA, RELL1, REN, RESF1, RF02164, RFTN1, RFTN2, RFX5, RFX5-AS1, RFX6, RGMB-AS1,
RGN, RGPD8, RHBDL2, RHEB, RHOBTB2, RIC3, RIC3-DT, RIGI, RILPL1, RIMS1, RIMS4, RIOX2, RIPK1, RIPOR2, RIPOR3, RMI2, RMND1, RN7SKP210, RN7SL182P, RN7SL266P, RN7SL443P, RNA5S12, RNA5SP179, RNA5SP207, RNA5SP283,
RNA5SP359, RNA5SP384, RNA5SP393, RNA5SP532, RNASEH1-DT, RND2, RNF10, RNF121, RNF135, RNF150, RNF166, RNF182, RNF187, RNF20, RNF213, RNF214, RNF25, RNF43, RNU1-38P, RNU5F-2P, RNU6-140P, RNU6-179P, RNU6-593P, RNU6ATAC18P, RNU7-115P,
RNVU1-21, RNVU1-3, RNY3, ROCK1P1, ROCK2, ROM1, RP9P, RPGRIP1, RPL12P12, RPL13, RPL18A, RPL21P45, RPL31P8, RPL5, RPL6, RPS18, RPS19, RPS20P17, RPS21, RPS21-DT, RPS27L, RPS27P30, RPS2P1, RPS2P11, RPS2P31,
RPS2P32, RPS2P35, RPS2P40, RPS2P48, RPS2P5, RPS2P57, RPS2P7, RPS6KA6, RRAGC-DT, RRP7A, RRP7BP, RSPO3, RTL5, RTP4, RUBCNL, RUMY1, S100A10, S100A11, S100A2, S1PR2, S1PR3, SACK1H, SAFB2, SALL1, SAMD3,
SAMD8, SAP130, SARM1, SARNP, SATB1, SBK1, SBNO1-AS1, SBNO2, SCAP, SCARF2, SCML2, SCN1B, SCN3B, SCNN1B, SCPEP1, SDC1, SDF4, SDHAP2, SDK2, SEC22B, SEC24C, SECISBP2, SELENOOLP, SELENOP, SELENOS,
SEMA3C, SEMA4B, SEMA4D, SEMA5B, SENP6, SEPTIN1, SEPTIN7P6, SERINC5, SERPINB9, SERPINE2, SERPING1, SETD2, SETD5, SEZ6, SEZ6L, SFTPC, SFXN5, SGCB, SGK1, SGMS1, SGMS2, SGPP1, SH2B3, SH3BP2, SH3PXD2A,
SH3RF2, SH3TC1, SH3YL1, SHARPIN, SHH, SHISA2, SHISA9, SHROOM3, SIGLEC15, SIGLEC17P, SINHCAF, SIPA1L1, SIPA1L3, SIRT1, SIRT3, SKOR1-AS1, SLAIN1, SLC13A3, SLC16A5, SLC16A7, SLC17A3, SLC19A1, SLC22A17, SLC25A12, SLC25A23,
SLC25A24, SLC25A28, SLC25A37, SLC25A52, SLC26A10P, SLC29A1, SLC29A2, SLC2A3, SLC34A2, SLC35E2B, SLC35F5, SLC35G1, SLC38A10, SLC38A4, SLC39A12, SLC39A14, SLC43A3, SLC44A3, SLC44A3-AS1, SLC46A1, SLC47A1, SLC47A1P1, SLC4A10, SLC4A2, SLC4A3,
SLC4A4, SLC4A7, SLC5A7, SLC66A3, SLC68A1, SLC6A7, SLC71A1, SLC7A2, SLC7A4, SLC8A3, SLC9A4, SLCO2A1, SLCO6A1, SLFN12L, SLIT1, SLMAP, SLTM, SMAD1, SMAD6, SMARCA2, SMARCC2, SMARCD3, SMG1P1, SMIM10L2B, SMIM43,
SMPD2, SMPD4, SMPDL3B, SMTN, SMURF1, SMURF2, SNAP25-AS1, SNAP47, SNHG21, SNHG7, SNORD23, SNRNP25, SNRPE, SNRPF, SNRPF-DT, SNTB1, SNTG1, SNTG2, SNTG2-AS1, SNX10-AS1, SNX31, SOCS7, SOD1, SOFU1, SON,
SORBS1, SORBS3, SORCS3, SORL1, SOS1, SOWAHB, SOX1, SOX13, SOX30, SP9, SPART, SPART-AS1, SPATA16, SPATA18, SPATA2, SPEG, SPEN, SPINK2, SPMAP2, SPSB4, SPTB, SRC, SRCIN1, SRD5A3, SRD5A3-AS1,
SREK1IP1, SRGAP1, SRGAP2, SRGAP2B, SRGAP3, SRPRB, SRRM3, SRSF3, SRSF8CP, SSBL5P, SSBP1, SSBP3P5, SSR4P1, ST13P17, ST3GAL4, ST3GAL6, ST6GALNAC2, STAG3L5P, STAP2, STARD13, STAT5B, STIM1, STIP1, STK17B, STK36,
STPG4, STUB1, STUB1-DT, STX8, STXBP5, SUGCT, SUGP2, SULT1A1, SUMF2, SUPT20HL2, SUSD5, SV2B, SVIL, SVIP, SYNGR3, SYNJ1, SYNJ2, SYT12, SYT16, SYT9, TAC1, TACC1, TACC2, TACC3, TAF2,
TAF7L, TAFA5, TALDO1, TAP2, TARBP1, TARID, TARS1, TASOR, TBC1D14, TBK1, TBL3, TBX15, TBXT, TCERG1, TCF20, TCF7L1, TCF7L2, TCIRG1, TCL1A, TCN2, TCP1, TCP11, TCP11L1, TCP1P3, TDRD9,
TEDC2-AS1, TEP1, TESK1, TET2, TEX264, TGFB1, TGM2, THAP12P3, THAP12P8, THBS4, THEM6, THOC3, THUMPD2, TIGD2, TIMM29, TIPE3, TIPIN, TIRAP, TK2, TLX1, TLX1NB, TM2D1, TM2D3, TM4SF18-AS1, TMBIM6,
TMC7, TMCO1, TMEFF2, TMEM123, TMEM123-DT, TMEM126B, TMEM128, TMEM129, TMEM132A, TMEM141, TMEM165, TMEM167A, TMEM167B, TMEM171, TMEM178A, TMEM183AP1, TMEM183BP, TMEM200A, TMEM209, TMEM215, TMEM225B, TMEM235, TMEM42, TMEM64, TMEM87B,
TMEM91, TMIGD3, TMPRSS4, TNFRSF25, TNFSF11, TNK1, TNPO1, TNPO3, TNRC18, TNRC6A, TNRC6B, TNS1-AS1, TNS2, TOLLIP, TOMM40, TOMM40P4, TOP2B, TOPAZ1, TPI1P2, TPRKB, TPSG1, TPST2, TPTE2P7, TPTEP1, TRAF3,
TRAPPC14, TRAPPC3, TRBJ2-5, TRBJ2-6, TRBJ2-7, TRBV5-5, TRBV6-3, TRBV6-8, TRIB3, TRIM13, TRIM24, TRIM28, TRIM4, TRIM40, TRIM59, TRIM6, TRIM6-TRIM34, TRIML2, TRIO, TRMT10A, TRMT10C, TRMT9B, TRPC4AP, TRPM4, TSC2,
TSEN34, TSG101, TSLP, TSNARE1, TSPAN33, TSSK3, TSTD3, TTBK1, TTBK2, TTC21A, TTC21B, TTC6, TTC9C, TTLL12, TTLL9, TTPA, TTYH1, TUBB8P6, TUBB8P7, TUBGCP3, TUNAR, TXNDC11, TXNDC15, TXNL4A, TXNRD2,
UBAP1L, UBE2H, UBE2I, UBE2N, UBE2T, UBE3C, UBR3, UBR5, UCK2, UHRF2, ULK1, UNC5CL, UNC5D, USB1, USP12, USP2, USP22, USP24, USP38, USP38-DT, USP48, USP7P1, UTP20, UTP6, VAC14,
VAMP2, VAMP5, VASN, VAT1, VAV1, VAX2, VENTXP1, VIPR2, VKORC1L1, VMP1, VPS26B, VPS45, VPS52, VRTN, VSIG10L, VSNL1, WDCP, WDFY3-AS2, WDR36, WDR37, WDR81, WDR88, WEE2-AS1, WFDC8, WIZ,
WNK2, WNT1, WNT5A, WRN, WSCD1, WSCD2, XBP1, XNDC1N, XPO1, XRCC4, XXYLT1, YBX2, YBX3, YIPF2, YJEFN3, YPEL4, YPEL5, YTHDF2, Y_RNA, Z93930.2, Z98884.1, ZBED11, ZBTB24, ZBTB44, ZC3H12A,
ZC3H18, ZCCHC8, ZDHHC18, ZDHHC22, ZDHHC8BP, ZEB2, ZFP36L2, ZFP42, ZFX, ZFX-AS1, ZFYVE21, ZIC1, ZMYND11, ZNF112, ZNF148, ZNF174, ZNF189, ZNF2, ZNF22-AS1, ZNF227, ZNF236, ZNF25-DT, ZNF319, ZNF385A, ZNF385C,
ZNF385D, ZNF451, ZNF48, ZNF503-AS2, ZNF514, ZNF517, ZNF518A, ZNF541, ZNF560, ZNF571-AS1, ZNF573, ZNF580, ZNF581, ZNF598, ZNF609, ZNF618, ZNF654, ZNF682, ZNF696, ZNF710, ZNF711, ZNF767P, ZNF783, ZNF786, ZNF792,
ZNF80, ZNF800, ZNF821, ZNF835, ZNF84, ZNF84-DT, ZNF860, ZNF862, ZNHIT6, ZPBP, ZPBP2, ZSCAN18, ZSCAN23, ZSCAN31, ZSCAN32, ZSWIM8
